Relations of Homo sapiens DPY30 in curated interaction databases, through Pathway Commons

DPY30 interacts with ACTB (DIP) [PMID 19047629]; AK8 (IntAct/BioGRID) [PMID 32296183]; AKAP14 (IntAct/BioGRID) [PMID 32296183]; AKAP8 (IntAct/DIP) [PMID 23995757]; APBB1IP (IntAct) [PMID 31515488]; AR (BioGRID) [PMID 32814769, 33640491]; ARFGEF1 (BioGRID) [PMID 20668708, 35271311]; ARFGEF2 (BioGRID) [PMID 35271311]; ARHGAP22 (IntAct/BioGRID) [PMID 32203420]; ARHGAP24 (IntAct/BioGRID) [PMID 32203420]; ARHGEF4 (BioGRID) [PMID 32203420]; ARRB1 (IntAct/BioGRID) [PMID 17620599]; ASH2L (IntAct/DIP/BioGRID/HPRD) [PMID 16189514, 17500065, 19047629, 19556245, 20305087, 21516116 and 15 more]; BANF1 (BioGRID) [PMID 19759913]; BAP1 (BioGRID) [PMID 35446349]; BCAS4 (IntAct/BioGRID) [PMID 32296183]; BCL11A (BioGRID) [PMID 24981860]; BCOR (IntAct/BioGRID) [PMID 27505670]; BEND3 (IntAct/BioGRID) [PMID 32296183]; BOD1 (BioGRID) [PMID 23508102]; BPTF (IntAct/DIP/BioGRID) [PMID 23995757, 24981860, 25456412]; BRCA1 (BioGRID) [PMID 26831064]; BRD1 (IntAct/BioGRID) [PMID 24981860]; BRD4 (BioGRID) [PMID 32416067]; BRMS1L (BioGRID) [PMID 24981860].
DPY30 interacts with C17orf49 (IntAct/DIP/BioGRID) [PMID 23508102, 23995757, 24981860, 25456412]; CANX (IntAct/BioGRID) [PMID 29568061]; CCNB1 (IntAct/BioGRID) [PMID 30021884]; CCND1 (BioGRID) [PMID 21654808]; CDK17 (IntAct/BioGRID) [PMID 32296183]; CDK2AP1 (BioGRID) [PMID 24981860]; CFAP91 (IntAct/BioGRID) [PMID 32296183]; CHD3 (BioGRID) [PMID 24981860]; CHMP2B (IntAct/HPRD) [PMID 16730941]; CHORDC1 (IntAct/BioGRID) [PMID 26496610]; CIT (BioGRID) [PMID 31586073]; CNPY3 (BioGRID) [PMID 36966971]; CPLX1 (BioGRID) [PMID 22939629]; CREB3L3 (IntAct/BioGRID) [PMID 32296183]; CSNK1E (IntAct/BioGRID) [PMID 32707033]; CSNK2A1 (IntAct/BioGRID) [PMID 27705803]; CSNK2A2 (IntAct/BioGRID) [PMID 27705803]; CUL3 (BioGRID) [PMID 35563538]; CXXC1 (IntAct/DIP/BioGRID) [PMID 23508102, 23870121, 23995757, 24981860, 26496610]; DAXX (IntAct/BioGRID) [PMID 24981860]; DOT1L (BioGRID) [PMID 35850772]; DYDC1 (IntAct/BioGRID/HPRD) [PMID 16189514, 32296183]; DYDC2 (IntAct/BioGRID) [PMID 32296183]; EFTUD2 (BioGRID) [PMID 28515276]; EMD (BioGRID) [PMID 17620012].
DPY30 interacts with EPAS1 (BioGRID) [PMID 23275444]; EPB41L3 (IntAct/BioGRID) [PMID 24366813]; ESR1 (IntAct/BioGRID) [PMID 31527615]; FAM136A (IntAct/BioGRID) [PMID 32296183]; FANCI (IntAct/BioGRID) [PMID 26496610]; FBXW7 (BioGRID) [PMID 32350066]; FOSL2 (IntAct/BioGRID) [PMID 26496610]; FOXA1 (BioGRID) [PMID 27926873]; FOXK2 (IntAct/BioGRID) [PMID 25609649]; FOXRED2 (IntAct/BioGRID) [PMID 22119785]; GATAD2A (BioGRID) [PMID 24981860]; GATAD2B (BioGRID) [PMID 24981860]; GPATCH2 (IntAct/BioGRID) [PMID 32296183]; GTF2I (IntAct/BioGRID) [PMID 24722188, 32296183]; H2AZ1 (BioGRID) [PMID 35271311]; H2BC21 (BioGRID) [PMID 35271311]; H2BC3 (BioGRID) [PMID 27248496]; H2BC9 (IntAct/BioGRID) [PMID 30021884]; H3-3A (IntAct/BioGRID) [PMID 19556245, 36089195]; H3-3B (IntAct/BioGRID) [PMID 19556245, 36089195]; H3-4 (BioGRID) [PMID 20850016]; H3C1 (BioGRID) [PMID 36089195]; H3C10 (BioGRID) [PMID 36089195]; H3C11 (BioGRID) [PMID 36089195]; H3C12 (BioGRID) [PMID 36089195].
DPY30 interacts with H3C13 (IntAct) [PMID 19556245]; H3C14 (IntAct) [PMID 19556245]; H3C15 (IntAct) [PMID 19556245]; H3C2 (BioGRID) [PMID 36089195]; H3C3 (BioGRID) [PMID 36089195]; H3C4 (BioGRID) [PMID 36089195]; H3C6 (BioGRID) [PMID 36089195]; H3C7 (BioGRID) [PMID 36089195]; H3C8 (BioGRID) [PMID 36089195]; H4C1 (BioGRID) [PMID 27248496, 30804502]; H4C11 (BioGRID) [PMID 27248496, 30804502]; H4C12 (BioGRID) [PMID 27248496, 30804502]; H4C13 (BioGRID) [PMID 27248496, 30804502]; H4C14 (BioGRID) [PMID 27248496, 30804502]; H4C15 (BioGRID) [PMID 27248496, 30804502]; H4C16 (BioGRID) [PMID 27248496, 30804502]; H4C2 (BioGRID) [PMID 27248496, 30804502]; H4C3 (BioGRID) [PMID 27248496, 30804502]; H4C4 (BioGRID) [PMID 27248496, 30804502]; H4C5 (BioGRID) [PMID 27248496, 30804502]; H4C6 (BioGRID) [PMID 27248496, 30804502]; H4C8 (BioGRID) [PMID 27248496, 30804502]; H4C9 (BioGRID) [PMID 27248496, 30804502]; HAT1 (BioGRID) [PMID 24981860]; HCFC1 (IntAct/DIP/BioGRID) [PMID 22939629, 23995757, 24981860].
DPY30 interacts with HCFC2 (BioGRID) [PMID 24981860]; HDAC2 (BioGRID) [PMID 22939629]; HECTD1 (BioGRID) [PMID 29511261]; HERC2 (BioGRID) [PMID 29511261]; HMGA1 (BioGRID) [PMID 35271311]; HMGXB4 (IntAct/DIP) [PMID 23995757]; HNF4A (BIND) [PMID 14988562]; HNRNPA2B1 (BioGRID) [PMID 35271311]; HNRNPF (DIP) [PMID 23995757]; HNRNPH1 (BioGRID) [PMID 35271311]; ICA1L (IntAct/BioGRID) [PMID 32296183]; ING4 (BioGRID) [PMID 24981860]; IRF2 (IntAct/BioGRID) [PMID 30833792]; KANSL1 (BioGRID) [PMID 24981860]; KANSL2 (BioGRID) [PMID 24981860]; KAT7 (BioGRID) [PMID 24981860]; KDM2A (IntAct/BioGRID) [PMID 24981860]; KDM6A (IntAct/DIP/BioGRID) [PMID 17178841, 19047629, 24981860, 29785026]; KHSRP (DIP) [PMID 23995757]; KLC1 (IntAct/BioGRID) [PMID 26496610]; KMT2A (IntAct/DIP/BioGRID) [PMID 17500065, 19556245, 23995757, 24981860, 31485071, 31685992]; KMT2B (IntAct/DIP/BioGRID) [PMID 19047629, 23995757, 24981860]; KMT2C (IntAct/DIP/BioGRID) [PMID 19047629, 24981860, 26324722, 31485071]; KMT2D (IntAct/BioGRID) [PMID 17178841, 24981860]; LAMB1 (BioGRID) [PMID 22939629].
DPY30 interacts with LIN37 (BioGRID) [PMID 24981860]; LIN9 (BioGRID) [PMID 24981860]; LMNA (IntAct/BioGRID) [PMID 29568061]; LRRFIP1 (BioGRID) [PMID 22939629]; MAD2L2 (BioGRID) [PMID 30154076]; MAP1B (DIP) [PMID 23995757]; MATR3 (IntAct/BioGRID) [PMID 26496610]; MBD2 (BioGRID) [PMID 24981860]; MBD3 (BioGRID) [PMID 24981860]; MBD5 (BioGRID) [PMID 36180891]; MBD6 (BioGRID) [PMID 36180891]; MCF2L2 (IntAct/BioGRID) [PMID 32203420]; MCRS1 (BioGRID) [PMID 24981860]; MDC1 (IntAct/BioGRID) [PMID 29656893]; MEA1 (BioGRID) [PMID 22939629]; MEAF6 (BioGRID) [PMID 24981860]; MEN1 (IntAct/DIP/BioGRID) [PMID 17500065, 23508102, 23995757, 24981860, 35850772]; MRFAP1 (IntAct/BioGRID) [PMID 32296183]; MTA1 (BioGRID) [PMID 24981860]; MTA2 (IntAct/DIP/BioGRID) [PMID 23995757, 24981860]; MTA3 (BioGRID) [PMID 24981860]; MTPN (BioGRID) [PMID 26344197]; MYBL2 (BioGRID) [PMID 24981860]; MYC (BioGRID) [PMID 35013218]; MYCN (BioGRID) [PMID 35013218].
DPY30 interacts with NANOG (BioGRID) [PMID 26687479]; NCOA6 (IntAct/DIP/BioGRID) [PMID 17500065, 19047629, 24981860]; NFIA (IntAct/BioGRID) [PMID 35140242]; NFIB (IntAct/BioGRID) [PMID 35140242]; NFIC (IntAct/BioGRID) [PMID 35140242]; NR2C2 (BioGRID) [PMID 30463901]; NR3C1 (BioGRID) [PMID 31182584]; NUP153 (BioGRID) [PMID 22939629]; OGT (IntAct) [PMID 23353889]; OTX1 (IntAct/BioGRID) [PMID 21516116]; PAGR1 (IntAct/BioGRID) [PMID 17500065, 23508102, 24981860]; PAXIP1 (IntAct/DIP/BioGRID) [PMID 17178841, 17500065, 19047629, 24981860]; PCDHB15 (IntAct/BioGRID) [PMID 26496610]; PIK3CA (IntAct/BioGRID) [PMID 26496610]; PNPT1 (BioGRID) [PMID 22939629]; POU5F1 (BioGRID) [PMID 26687479]; PPP1CC (BioGRID) [PMID 30344098]; PRC1 (BioGRID) [PMID 31586073]; PRPF3 (IntAct/BioGRID/HPRD) [PMID 16189514]; PRRC2B (BioGRID) [PMID 21516116]; PSIP1 (DIP/BioGRID) [PMID 23508102, 23995757]; PSMC1 (BioGRID) [PMID 26344197]; PSMC3 (IntAct/BioGRID) [PMID 32296183]; PSMD14 (IntAct/BioGRID) [PMID 25416956, 32296183]; PWWP2A (BioGRID) [PMID 24981860].
DPY30 interacts with PXN (IntAct/BioGRID) [PMID 32296183, 34079125]; QRICH2 (DIP) [PMID 23995757]; RBBP4 (IntAct/DIP/BioGRID) [PMID 22231400, 23995757, 27705803]; RBBP5 (IntAct/DIP/BioGRID) [PMID 17500065, 19047629, 19556245, 20305087, 22231400, 23508102 and 5 more]; RBBP7 (DIP) [PMID 22231400]; RERE (BioGRID) [PMID 24981860]; RSPH3 (IntAct/BioGRID) [PMID 32296183]; SAP30 (BioGRID) [PMID 24981860]; SATB2 (IntAct/DIP) [PMID 23995757]; SETD1A (IntAct/BioGRID) [PMID 17500065, 23453808, 23870121, 24981860, 31076518]; SETD1B (IntAct/BioGRID) [PMID 24981860, 26496610]; SETD7 (BioGRID) [PMID 22939629]; SLC16A11 (IntAct) [PMID 28666119]; SMAD9 (BioGRID) [PMID 27703004]; SMARCA1 (IntAct/DIP/BioGRID) [PMID 23995757, 35271311]; SMARCA5 (IntAct/DIP/BioGRID) [PMID 23995757, 35271311]; SNRPD1 (BioGRID) [PMID 26344197]; SRRM1 (BioGRID) [PMID 16159877]; SSRP1 (BioGRID) [PMID 35271311]; SUZ12 (BioGRID) [PMID 27634302]; TBC1D22A (IntAct) [PMID 23572552]; TERF2IP (BioGRID) [PMID 34079125]; TMCC2 (IntAct/BioGRID) [PMID 25416956]; TOP1 (BioGRID) [PMID 35271311]; TP53BP1 (IntAct/BioGRID) [PMID 29656893].
DPY30 interacts with TSPY1 (BioGRID) [PMID 32296183]; TSPY10 (IntAct/BioGRID) [PMID 32296183]; TSPY2 (IntAct/BioGRID) [PMID 32296183]; TSPY3 (BioGRID) [PMID 32296183]; UBC (BioGRID) [PMID 28190767]; UBR5 (BioGRID) [PMID 31365120]; UIMC1 (IntAct/BioGRID) [PMID 19615732]; UNK (BioGRID) [PMID 25737280]; USP11 (BioGRID) [PMID 36490346]; USP37 (BioGRID) [PMID 26299517]; UTY (DIP) [PMID 19047629]; VIRMA (BioGRID) [PMID 29507755]; WDR5 (IntAct/DIP/BioGRID) [PMID 17500065, 19047629, 19556245, 20305087, 22231400, 23995757 and 6 more]; WDR76 (BioGRID) [PMID 27248496]; WDR77 (DIP) [PMID 23995757]; WDR82 (IntAct/BioGRID) [PMID 23870121]; YEATS2 (BioGRID) [PMID 24981860]; ZFYVE19 (IntAct/BioGRID) [PMID 32296183]; ZNF131 (BioGRID) [PMID 26841866]; ZNF207 (BioGRID) [PMID 26472760]; ZNF462 (IntAct/DIP) [PMID 23995757]; ZNF512B (BioGRID) [PMID 24981860]; ZRANB1 (BioGRID) [PMID 35944360].
DPY30 is affected by zinc(2+) (IntAct) [PMID 14681455, 17500065, 22266653, 23508102, 25998713, 26886794 and 1 more].
DPY30 is in a complex with ACTB (CORUM) [PMID 17620012]; ASH2L (IntAct/CORUM) [PMID 12670868, 14681455, 14992727, 17500065, 21106533, 22266653 and 4 more]; BANF2 (CORUM) [PMID 17620012]; BOD1 (IntAct/CORUM) [PMID 12670868, 14681455, 22266653, 23508102, 25998713, 26886794 and 1 more]; BOD1L1 (IntAct/CORUM) [PMID 12670868, 14681455, 22266653, 23508102, 25998713, 26886794 and 1 more]; CHD4 (CORUM) [PMID 17620012]; CXXC1 (IntAct/CORUM) [PMID 12670868, 14681455, 22266653, 23508102, 25998713, 26886794 and 1 more]; EMD (CORUM) [PMID 17620012]; H3C1 (CORUM) [PMID 17620012]; H3C10 (CORUM) [PMID 17620012]; H3C11 (CORUM) [PMID 17620012]; H3C12 (CORUM) [PMID 17620012]; H3C2 (CORUM) [PMID 17620012]; H3C3 (CORUM) [PMID 17620012]; H3C4 (CORUM) [PMID 17620012]; H3C6 (CORUM) [PMID 17620012]; H3C7 (CORUM) [PMID 17620012]; H3C8 (CORUM) [PMID 17620012]; HCFC1 (IntAct/CORUM) [PMID 12670868, 14681455, 22266653, 23508102, 25998713, 26886794 and 1 more]; HCFC2 (IntAct/CORUM) [PMID 12670868, 14681455, 22266653, 23508102, 25998713, 26886794 and 1 more]; HDAC1 (CORUM) [PMID 17620012]; HDAC3 (CORUM) [PMID 17620012]; KDM6A (IntAct/CORUM) [PMID 14681455, 17500065, 22266653, 23508102, 25998713, 26886794 and 1 more]; KMT2A (IntAct/CORUM) [PMID 14681455, 21106533, 23508102, 25998713, 26886794, 31804488]; KMT2B (IntAct/CORUM) [PMID 14681455, 14992727, 17500065, 22266653, 23508102, 25998713 and 2 more].
DPY30 is in a complex with KMT2C (IntAct/CORUM) [PMID 14681455, 17500065, 22266653, 23508102, 25998713, 26886794 and 1 more]; KMT2D (IntAct/CORUM) [PMID 14681455, 17500065, 22266653, 23508102, 25998713, 26886794 and 1 more]; LMNB1 (CORUM) [PMID 17620012]; MED4 (CORUM) [PMID 17620012]; MEN1 (IntAct/CORUM) [PMID 14681455, 14992727, 22266653, 23508102, 25998713, 26886794 and 1 more]; NCOA6 (IntAct/CORUM) [PMID 14681455, 17500065, 22266653, 23508102, 25998713, 26886794 and 1 more]; NMI (CORUM) [PMID 17620012]; OGT (CORUM) [PMID 23508102]; PAGR1 (IntAct/CORUM) [PMID 14681455, 17500065, 22266653, 23508102, 25998713, 26886794 and 1 more]; PAXIP1 (IntAct/CORUM) [PMID 14681455, 17500065, 22266653, 23508102, 25998713, 26886794 and 1 more]; POLR2B (CORUM) [PMID 14992727]; PSIP1 (CORUM) [PMID 23508102]; RBBP5 (IntAct/CORUM) [PMID 12670868, 14681455, 14992727, 17500065, 21106533, 22266653 and 4 more]; RBL1 (CORUM) [PMID 17620012]; RBL2 (CORUM) [PMID 17620012]; RCOR1 (CORUM) [PMID 17620012]; SAP18 (CORUM) [PMID 17620012]; SETD1A (IntAct/CORUM) [PMID 12670868, 14681455, 22266653, 23508102, 25998713, 26886794 and 1 more]; SETD1B (IntAct/CORUM) [PMID 12670868, 14681455, 22266653, 23508102, 25998713, 26886794 and 1 more]; SMARCB1 (CORUM) [PMID 17620012]; SMARCC1 (CORUM) [PMID 17620012]; SMARCC2 (CORUM) [PMID 17620012]; SPTAN1 (CORUM) [PMID 17620012]; TBL1XR1 (CORUM) [PMID 17620012]; TBL1Y (CORUM) [PMID 17620012].
DPY30 is in a complex with TRIM28 (CORUM) [PMID 17620012]; WDR5 (IntAct/CORUM) [PMID 12670868, 14681455, 14992727, 17500065, 21106533, 22266653 and 4 more]; WDR82 (IntAct/CORUM) [PMID 12670868, 14681455, 22266653, 23508102, 25998713, 26886794 and 1 more].